Organism: Homo sapiens
Source: Enrichr library Rummagene signatures
Set type: gene sets mined from supplementary tables of open-access papers
Resource: https://rummagene.com/

Labelled up (360):
REG1A, CPLX1, KYAT3, SCN3A, ITGBL1, CYP4A11, DDHD2, ATP11C, STAT3, MYBL1, FAM3C, KIAA1958, DNAI3, LUM, TP63, MAS1, XAF1, LGR6, MAGEA11, IARS2, DNAJC22, RFX2, PLAT, FBN1, GXYLT2,
REG1B, TEX2, OPN1MW2, ADAMTSL2, TBXAS1, OR10C1, SSX2, PAK2, CYBA, RNF157, SSX3, RALYL, ECSCR, CNPY3, RWDD4, MRPL35, BRD9, NPHS1, DUSP9, PRR14, ARID4A, FSCN2, CTRL, GAA, CACTIN,
TAS2R45, CST11, IL17B, GSDME, CTBS, ADAM15, BTBD16, CUTA, SH2B2, MAGEA3, ITGA7, FABP3, DNASE2, SUMF1, SSX5, ANXA3, TMEM51, OSR1, STX3, SPRED2, CDH9, TAS2R20, HOMER3, OR13C9, SSX4,
EFNA3, AKAP12, PADI2, MAGEA1, FBLN2, LIPF, RPL34, H1-7, ERCC1, SLC29A1, ZNF511, CHTF8, CALY, OAS2, SPAG6, FABP9, LEPR, SYBU, COL13A1, ITIH1, POU2F2, KLHL5, MYB, KANSL1, SLC49A4,
GSTM1, EXT2, PRRG1, MYOM3, ACBD3, TAS2R46, MBOAT1, CRHR2, ASPH, OR2C1, DBH, SAMD13, KAZN, MAGEA8, TAS2R19, GPR153, CNGA3, ITPKA, SYNE2, TAS2R36, ARSA, TMPRSS2, PAK6, MAGEA4, KLHL3,
SIGLEC16, NAV2, NOVA1, SSX2B, CCDC169, PREX2, TAS2R50, CARTPT, BUB1B-PAK6, ECE2, ACVR1B, NOS3, FHL5, TGIF1, DOCK1, EDRF1, MAP3K1, MAGEA2, HLA-DOA, DLX3, RASL10B, PARP1, PIK3R5, PGPEP1L, OSTN,
ZCCHC18, PPP6R3, TMED4, CCDC9, OPN1MW3, MAGEA2B, RCOR2, PUF60, FGF8, NGEF, SFTPA2, FBXL16, SLC35G2, PLIN1, BSX, CAB39, ADAMTS5, ARSI, RRAD, SBSPON, TTYH3, COL1A1, FCER1A, BCLAF3, LLGL2,
CFH, CCNQ, CNIH2, LYZL4, NFATC2IP, TMEFF2, DEPDC5, OTOF, MRPS33, ICA1L, PBRM1, PCDH19, CPSF7, FMN2, MAGEA6, SSX1, TMTC1, ATP5MC1, PRR5L, PPARD, SLC25A45, TRIM60, RPL3L, FLYWCH1, BMP7,
KRT6C, MAPKAPK2, LACTB2, TTYH1, AKNA, GDF1, OGN, VWA3A, PID1, DLX5, LCK, KRT6A, RPS27L, OPN1LW, MRPL55, MAGEA12, TRPV4, ST6GAL1, EDA, UGT3A2, GALNTL6, PANK2, HS3ST4, P3H3, BRINP3,
HAGH, ATP6V0D1, DBNL, THAP7, AKR7A3, SARM1, UGT3A1, ANP32E, SSX2IP, KLHL26, FAM222A, CRYZL1, EYA1, TAS2R33, MAFF, PTPN20, HTRA3, DERPC, MRPS24, MAGEA9B, PIGC, DLX1, KRT12, MFSD2B, BCAR1,
MED21, DKK3, CES2, NUP62, ENG, CLVS2, TAF2, ERI3, PRSS48, SEBOX, HSPB7, KRT9, SIGLEC11, HDAC2, ZCCHC12, TMEM255A, CAPRIN1, GMPR, YPEL4, RASSF7, AIM2, DLK2, SMAD6, MAGEA10, VLDLR,
TTLL10, SSX9P, PPP1R1C, CRIM1, RAB27A, LPAR3, PPEF1, MARF1, PRSS8, OPN1MW, TAS2R43, DCHS2, TCOF1, SLCO2B1, GAS6, SSX8P, FZD4, REN, SNX33, TAS2R31, VGLL4, NEIL2, SFTPA1, CCDC68, KRT6B,
AKR7A2, TFRC, CACNA1G, CDX1, CER1, ADIPOR2, SLC16A3, CLDN1, CYP4A22, FEM1C, ARHGEF18, VAC14, HACL2, FBXO5, AKR7L, CCDC87, SLX4, ITGAL, GALNT9, TMEM259, SIGLEC10, SSX6P, GATC, MAGEA9, POGZ,
DNMT3A, HPX, LHX2, LSM10, EVI5L, CAMK2G, TAS2R30, SSX4B, SPG11, PRELP, ERCC2, SHISA6, GBP5, ITM2A, RNFT2, GSTM5, MIPOL1, NKX2-5, PABPC4, ARHGAP20, ESYT3, NEK3, MYCT1, PNPLA6, PRKD2,
PGM1, PATZ1, PCDHB14, SLCO1C1, HDLBP, SSX7, GRK6, MMP11, NXPH4, MAP3K5

Gene set: PMC4114100-1750-9378-9-23-S2.xls-mimic Vs Control up-Unnamed 15
Study: PMC4114100
